cell migration
Gallus gallus, Gene Ontology annotations

The controlled self-propelled movement of a cell from one site to a destination guided by molecular cues.

Identifier: GO:0016477
Parent terms: is a cell motility
Child terms with annotated genes: ameboidal-type cell migration (38); neuron migration (40); substrate-dependent cell migration (11); glial cell migration (11); muscle cell migration (10); cell migration in hindbrain (5); hypothalamus cell migration (3); forebrain cell migration (18); cell migration involved in vasculogenesis (1); hematopoietic stem cell migration (4); cell migration involved in kidney development (1); endothelial cell migration (34); wound healing, spreading of cells (11); leukocyte migration (81); cell chemotaxis (103); cell migration involved in heart development (7); neuroblast migration (1); lymphoid lineage cell migration (2); skeletal muscle satellite cell migration (2); anterior visceral endoderm cell migration (1)
Aspect: biological process
Evidence codes: IBA biological aspect of ancestor; IEA electronic annotation; IMP mutant phenotype; ISA sequence alignment; ISS sequence or structural similarity; TAS traceable author statement

Genes annotated directly (12):
- ASAP3 (ArfGAP with SH3 domain, ankyrin repeat and PH domain 3): involved in, IEA; IBA
- ATVR1 (serine/threonine-protein kinase receptor): involved in, IMP PMID:10885742
- CDH7 (cadherin 7): involved in, IMP PMID:19492414; IBA
- DOCK5 (dedicator of cytokinesis 5): involved in, IEA; IBA
- EPHA3 (EPH receptor A3): involved in, ISS
- EPHB3 (EPH receptor B3): involved in, IEA; ISS
- FN1 (fibronectin 1): involved in, TAS PMID:15254905
- PODXL (podocalyxin like): involved in, IEA; IBA; ISS
- TGFB2 (transforming growth factor beta 2): involved in, ISS; IEA; ISA PMID:10401723
- TGFBR2 (transforming growth factor beta receptor 2): involved in, TAS PMID:10885742
- TNFAIP1 (TNF alpha induced protein 1): involved in, ISS
- WNT11 (Wnt family member 11): involved in, IMP (occurs in dermomyotome) PMID:24671096

Genes annotated directly: involved in, IBA; IEA (10):
- APC (APC, WNT signaling pathway regulator)
- BCAR1 (BCAR1 scaffold protein, Cas family member)
- CORO1B (coronin 1B)
- FLT1 (fms related receptor tyrosine kinase 1)
- KIT (KIT proto-oncogene, receptor tyrosine kinase)
- ITGB5 (integrin subunit beta 5)
- SCRIB (scribble planar cell polarity protein)
- CARMIL1 (capping protein regulator and myosin 1 linker 1)
- PRICKLE1 (prickle planar cell polarity protein 1)
- WWC1 (WW and C2 domain containing 1)

Genes annotated directly: involved in, IBA (95):
A0A8V0YM76, A0A8V0Z5U7, A0A8V0Z8Q3, A0A8V0ZAN4, APC2, ARPC5L, AXL, CASS4, CD151, CD2AP, CDH1, CDH10, CDH11, CDH12, CDH13, CDH15, CDH17, CDH19, CDH2, CDH20, CDH22, CDH3, CDH4, CDH5, CDH6,
CDH8, CDH9, CDHR1, CDHR5, CLEC14A, CORO7, CRK, CSF1R, CTNNA1, CTNNA2, CTNNA3, CTTN, DOCK2, DOCK2B, FLT3, FLT4, FMNL1, FMNL2, FSCN2, GPC1, GPC2, GPC3, GPC4, GPC5, HCLS1,
ITGB1, ITGB3, ITGB4, ITGB6, ITGBL1, JAM3, KDR, LAMB1, LAMB2, LAMB4, LOC101748153, LOC107049717, LOC107050724, LOC121108098, LOC414835, MERTK, MST1R, NCK1, NCKAP1, NCKAP1L, NDE1, NDEL1, NEDD9, NTN4, NTN4L,
PAK1, PAK2, PAK3, PDGFRA, PDPN, PIK3C2A, PIK3C2B, PIK3C2G, PIK3CD, RHOA, RHOC, RHOD, RLTPR, SH3KBP1, SYDE1, USP9, VAV3, VEGFRKDRL, WWC2, WWC3

Genes annotated directly: involved in, IEA (56):
ADAMTS12, ADGRG1, ATN1, AVL9, BRAT1, CCDC88A, CCL20, CD63, CDC42BPB, CEP85, COL5A1, CUL3, CUL5, CXCR4, DCHS1, DEPDC1B, E1BVU0, EPHA2, ERBB4, FGFR4, HBEGF, IL12A, IL12B, ITGAV, ITGB1BP1,
JUP, LAMA5, LAMC1, LIMA1, LOC419080, MAPRE1, MMP2, MMP9, NANOS1, NARS, NFATC2, NOX1, PDGFRB, PEAK1, PHB2, PHLDB2, PLCG1, PPP1R19B, PRAG1, PTK7, PTPRK, RAC1, RASGEF1A, S1PR1, SH3BP1,
SPATA13, SPDL1, THBS1, TMEM18, USP33, USP45

Further genes annotated to more specific terms (256):
SEMA3C, FERMT1, LOXL2, PECAM1, MDGA1, GFAP, NEO1, AvBD8, ROBO1, FLRT3, CXCL12, CCLI8, FAT3, DEFB4A, RAPGEF2, DAB1, KIAA0319, SLC12A2, ANXA6, MMRN2, GPR15, GAS6, CCL17, FER, P09203,
JAGN1, HOXB9, SH3RF1, CEND1, PTPRC, PHOX2B, GPLD1, SELP, GNAI1, WNK1, SYK, ABL1, CATH1, ADGRA2, ITGA11, GREM1, ITGA2, A0A8V0YVQ4, PARVA, PTP4A3, CCL30B, ASTN2, GNA14, KANK1, CCL30A,
ABI3, NR4A1, HEXB, TOR1A, SCG2, LRRK2, CD99, ARSB, EHD4, CYP7B1, AvBD9, TUBB2B, TSTD1, CCL4, S100F, DCDC2, CDC42, A0A8V0XMR8, CCK, FUT4, SOX1, LGALS8, IL8L1, SBDS, TAFA4,
PLCB2, CXCR5, SDCCAG8, BSG, NRP1, ANKS1A, RADIL, FAP, NTN1, EGR3, DAPK2, AMOTL2, FOXB1, AvBD7, TTBK2, CRTAM, SRF, TBX20, AvBD1, AvBD3, SEMA3A, CCL19, FOXJ1, ITGA4, FOXN1,
RELN, NAV1, CCR8L, SLIT2, DCX, GCNT1, FGF13, EOMES, EPHB1, TNS1, CCR2, SOX10, POMGNT2, ARL13B, PODXL2, IL17RC, ANLN, CXCL13, MEGF10, CCL36, NRP2, EDN2, ADD2, TBX21, NOTCH1,
AMOT, A0A8V0ZI85, DOCK4, CEP85L, MSTN, CD9, AAMP, CCLL33, SOX9, AvBD4, ARHGAP24, A0A8V0XN35, SUN2, ADAM17, ACAP3, ALOX5, PRKX, HTR6, P2RY12, A0A8V0ZS95, AMOTL1, MICALL1, KIAA0319L, A0A8V0ZA37, GPM6A,
LOC107049953, PHACTR4, Q90610, CH25H, NELL2, XCR1, CCL5, TESK1, PAXIP1, TRPM2, A0A8V0ZI40, LHX1, SEMA3D, EFHC1, CCR9, EDN3, LGALS3, PLEKHG5, HGF, XG, PIP5K1A, MYO1G, ITGA3, SEMA3F, PIKFYVE,
EMP2, CCR4, DIXDC1, PLAT, TUBB2A, PAFAH1B1, HMGB2, PACSIN2, SUN1, BCL11B, VANGL2, CXCL14, GBF1, CCN3, P46157, CRB2, LOC107049666, ACKR4, NTRK2, PDCD10, BVES, SIX3, DPEP1, ITGA6, ARHGEF16,
CXCL13L1, CXCRL, GATA3, NOS3, CCR5, EPHA8, PXN, SOX8, IRAK4, JAM2, PRKCQ, SEMA3E, SRGAP2, PKN3, AvBD5, A0A8V0XW03, PLXND1, ELMO3, PTK2, ITGB2, EDNRB, AGTR1, IL8L2, FSTL1, NINJ1,
CHGA, MSN, CADM1, ARTN, ITGA7, A0A8V0X690, CXCL8, MSMP, CX3CL1, CCL31, FYN, ANXA1, FAT2, IL17RA, MADCAM1, DISC1, LRP12, CXCL13L3, ASTN1, PTPRO, CCL29, CXCL21, TNFSF11, ELMO1, AvBD6,
DAB2IP, SELE, ZMIZ1, MYH9, SDC4, TUBGCP2
